Histidinemia
Homo sapiens, Orphanet rare diseases and associated genes

Histidinemia is a rare metabolic disorder characterized by elevated histidine levels in blood, urine, and cerebrospinal fluid, generally with no clinical repercussions.

Identifier: ORPHA:2157
Parent terms: is a Disorder of histidine metabolism

Associated genes (1):
- HAL (histidine ammonia-lyase): disease-causing germline mutation(s), PMID:15806399
